Gene set: jak2
Species: Homo sapiens
Database: Harmonizome dataset GeneRIF Biological Term Annotations
Description: Janus kinase 2. This gene product is a protein tyrosine kinase involved in a specific subset of cytokine receptor signaling pathways. It has been found to be constituitively associated with the prolactin receptor and is required for responses to gamma interferon. Mice that do not express an active protein for this gene exhibit embryonic lethality associated with the absence of definitive erythropoiesis. [provided by RefSeq, Jul 2008] (NCBI Entrez Gene Database, 3717)
Set type: biological term
Association: gene-biological term associations from literature-supported statements describing functions of genes
Measurement: association by literature curation

Genes (158):
EHMT2, JAK2, KCNMA1, SLC34A1, PPIA, AKT1, IFNGR2, MYC, CD274, OSMR, JUN, CD36, HNF4A, FLI1, U2AF1, BCL2L11, TNF, GH1, OSM, STAR, MCL1, NIN, PRL, LGALS1, CAPN1,
IL1B, CD44, MAPK8, IL6R, MMP8, CBL, MMP13, FIP1L1, IL6, MMP14, SLC40A1, NFIC, RAC1, MMP2, LEP, RET, APOA1, FLT3, IL12A, F5, JAK3, SLC5A1, PML, CRLF2, MAPK1,
CCN2, PTPA, BAD, SRC, CHRNA7, IL5, SET, STAT5A, CSF2RB, BCL2L1, JUNB, PIK3CA, ADIPOQ, IDH2, TET2, MPL, CCR6, PKD1, NPM1, RUNX1, SPI1, BCR, SOCS1, FH, KIT,
PIM1, GCH1, CXCR4, MDM2, EGFR, RUNX1T1, PTGS2, SOCS3, PLCG2, GHR, CALR, CDKN1B, THPO, SLC6A12, CSF3, HSPA4, HAMP, SRSF2, ABCA1, FLT4, IL13, STAT6, DUSP1, IDH1, P2RY14,
BCL6, FLNA, ASGR1, PRLR, AURKA, IFNG, JAK1, SOCS2, CSK, HLA-G, SH2B3, EDN1, MIR375, EPOR, CCL8, CD24, PRKAB1, LYN, PLA2G7, ATP1A1, SLC6A19, STAT5B, STAT1, CCL3, CLCN2,
ABL1, AHI1, CXCL12, HAS2, STAT3, TERT, IKZF1, ETV6, TSLP, NCF1, CCL5, F2, NOX4, SLC5A3, SH2B1, IL10, CXCL1, PDGFRA, TNFRSF1A, MMP9, FGF2, PTPN6, PTPN1, PAK1, IL12B,
CBX5, PFKFB3, CCL21, HFE, MUC16, ASXL1, GSK3B, ESR1
